Organism: Homo sapiens
Source: Harmonizome dataset Reactome Pathways 2014
Set type: pathway

Genes (35):
CD247, CD3D, CD3E, CD3G, CD4, ENAH, EVL, FYB1, GRAP2, HLA-DPA1, HLA-DPB1, HLA-DQA1, HLA-DQA2, HLA-DQB1, HLA-DQB2, HLA-DRA, HLA-DRB1, HLA-DRB3, HLA-DRB4, HLA-DRB5, ITK, LAT, LCK, LCP2, NCK1,
PAK1, PAK2, PAK3, PLCG1, TRAC, TRBC1, TRBV12-3, VASP, WAS, ZAP70

Gene list: Generation of second messenger molecules
Link: http://www.reactome.org/PathwayBrowser/#/R-HSA-202433
